PD135787
Homo sapiens, Probes & Drugs

Targets (4):
- F2 (coagulation factor II, thrombin): biochemical pActivity 4.8
- PLAT (plasminogen activator, tissue type): biochemical pActivity 5.26
- PLAU (plasminogen activator, urokinase): covalent; biochemical pActivity 8.3
- PLG (plasminogen): biochemical pActivity 5.14
